Organism: Gallus gallus
Source: Gene Ontology annotations
Aspect: biological process
Evidence codes: IBA biological aspect of ancestor; IEA electronic annotation

Genes annotated directly (4):
- A0A8V0XL70: involved in, IEA
- ATM (ATM serine/threonine kinase): involved in, IEA
- M1AP: involved in, IEA
- MEI1 (meiotic double-stranded break formation protein 1): involved in, IBA

Further genes annotated to more specific terms (58):
- RAD51 (RAD51 recombinase)
- SYCE2 (synaptonemal complex central element protein 2)
- NDC80 (NDC80, kinetochore complex component)
- HSF2BP (heat shock transcription factor 2 binding protein)
- ERCC4 (ERCC excision repair 4, endonuclease catalytic subunit)
- RAD54B (RAD54 homolog B (S. cerevisiae))
- NAIF1 (nuclear apoptosis inducing factor 1)
- SLX4 (SLX4 structure-specific endonuclease subunit homolog)
- FIGNL1 (fidgetin like 1)
- BRCA2 (BRCA2, DNA repair associated)
- SNRNP200 (small nuclear ribonucleoprotein U5 subunit 200)
- SGO2 (shugoshin 2)
- HORMAD2 (HORMA domain containing 2)
- EME1 (essential meiotic structure-specific endonuclease 1)
- A0A8V0XNL9
- A0A8V0ZMC9
- FANCD2 (Fanconi anemia complementation group D2)
- TOP2B (topoisomerase (DNA) II beta)
- RAD51D (RAD51 paralog D)
- MAJIN (membrane anchored junction protein)
- BRIP1 (BRCA1 interacting protein C-terminal helicase 1)
- A0A8V1A9M9
- HORMAD1 (HORMA domain containing 1)
- TOP2A (topoisomerase (DNA) II alpha)
- LOC769510 (uncharacterized LOC769510)
- SUN1 (Sad1 and UNC84 domain containing 1)
- EME2 (essential meiotic structure-specific endonuclease subunit 2)
- CCDC36 (coiled-coil domain containing 36)
- SPATA22 (spermatogenesis associated 22)
- TERB1 (telomere repeat binding bouquet formation protein 1)
- PTTG2 (pituitary tumor-transforming 2)
- RNF212 (ring finger protein 212)
- TRIP13 (thyroid hormone receptor interactor 13)
- SPO11 (SPO11, initiator of meiotic double stranded breaks)
- CENPS (centromere protein S)
- TDRD9 (tudor domain containing 9)
- FIRRM (FIGNL1 interacting regulator of recombination and mitosis)
- CENPX (centromere protein X)
- CNTD1 (cyclin N-terminal domain containing 1)
- RAD51C (RAD51 paralog C)
- TEX11 (testis expressed 11)
- MEI4 (meiotic double-stranded break formation protein 4)
- LOC424111 (uncharacterized LOC424111)
- SGO1 (shugoshin 1)
- PSMC3IP (PSMC3 interacting protein)
- SYCE3 (synaptonemal complex central element protein 3)
- SYCP1 (synaptonemal complex protein 1)
- SGF29 (SAGA complex associated factor 29)
- MND1 (meiotic nuclear divisions 1)
- FANCM (Fanconi anemia complementation group M)
- RMI1 (RecQ mediated genome instability 1)
- FBXO47 (F-box protein 47)
- SHOC1 (shortage in chiasmata 1)
- C1orf146 (C1orf146 homolog)
- DMC1 (DNA meiotic recombinase 1)
- MEIKIN (meiotic kinetochore factor)
- MEIOC
- RAD54L (RAD54-like (S. cerevisiae))

GO term: meiosis I
The first meiotic nuclear division in which homologous chromosomes are paired and segregated from each other, producing two haploid daughter nuclei.
Identifier: GO:0007127
Synonyms: meiosis I nuclear division
Parent terms: is a meiosis I cell cycle process; is a meiotic nuclear division
Child terms with annotated genes: reciprocal meiotic recombination (39); male meiosis I (4); female meiosis I (5); homologous chromosome segregation (31)
